Organism: Xenopus tropicalis
Source: Gene Ontology annotations
Aspect: molecular function
Evidence codes: IEA electronic annotation

Genes annotated directly (2):
- pck1: enables, IEA
- pck2: enables, IEA

GO term: phosphoenolpyruvate carboxykinase activity
Catalysis of the reaction: phosphate + oxaloacetate = phosphoenolpyruvate + CO2 + other reaction products.
Identifier: GO:0004611
Parent terms: is a carboxy-lyase activity
Child terms with annotated genes: phosphoenolpyruvate carboxykinase (GTP) activity (2)
